Organism: Homo sapiens
Source: TFLink, small- and large-scale evidence (part 1 of 4)

Targets (12568):
EXOSC2, FOXRED1, SLC9A9, COASY, LHX1, IDS, PREB, BAG4, NAT1, KSR1, TLCD3B, GDAP1, PTPN23, PCID2, STX4, ME2, ASL, SPACA3, LAMA3, SUGCT, MYL12B, SLC20A1, LSG1, CYB5R2, OTUD3,
HRC, ZNF184, TNS4, PAK3, FZD4, CRACR2B, SOCS4, ASB7, ITGAX, DFFB, TRPM1, CPSF4L, SCN1B, GALNT5, CPNE3, HLA-C, TRAPPC6A, GTF2A2, MFNG, NSMAF, STXBP6, ZNF620, WDR93, TMEM230, MUC5AC,
TNFRSF8, RFXANK, WDFY4, SENP8, C1GALT1C1, TRAC, SCAMP3, MICOS10, ACYP1, EME2, ITGB5, VASP, CNOT4, EPHB2, CLSTN1, BLCAP, RPL4, ZNF558, HYI, DCK, TLR3, MARCO, GTF2E1, CSF3, CDR2L,
KRT19, ATF6B, WAS, ZC3H11B, TMPRSS2, RABGGTA, PNPLA2, TRGJP, KLHL42, LSR, RELL1, USP53, ALOX12, CD58, PRKACA, H6PD, NDP, PRDX2, ZMAT3, GUCY1A1, KCNN4, IGBP1, AMACR, CTNNAL1, SLIRP,
KLHL21, NDUFAF1, STX6, RBIS, FLNA, PTCD2, UGDH, SPOP, WDCP, NOL4L, ZBED8L, ATMIN, FGFRL1, CSTF2, PCDH10, POU3F1, SLC35B3, SRRT, MDK, SPAG7, MINDY3, CYLD, RNF215, ASH1L, TBC1D15,
H2BC9, GOLGA8B, SPIN4, SF1, ZNF584, BCAS2, TMEM203, NUP62CL, SPTB, TRADD, SF3B5, ODF2L, CKAP2L, FBXL12, RBBP5, APOBEC3A, GLRX3, SDK1, AHR, SEL1L, GAMT, SLC25A46, CAMP, VRK2, NFKBIZ,
ANKLE2, DHTKD1, SCARF1, SOX7, ATE1, GCNT1, AVEN, GLIS3, ALDH7A1, YWHAQ, TLCD1, BTF3, CACNA1D, ATAD2B, TYW1, DOCK9, NUDT13, PKP2, LCOR, HPS3, TGIF1, KLHL32, PGK1, GTF2I, GALT,
STX1B, CARNMT1, BEX4, TUBGCP3, SRC, DAAM1, ETAA1, ACAD9, ZNF577, PPCS, ZNF708, MSL2, UBTD2, SEC13, ZSCAN22, SPAG8, ZNF100, TRAPPC14, TSNAXIP1, ZNF232, CEMIP, UBE2L3, KIAA0040, WNK2, C19orf44,
PTPA, FOXA2, TM4SF4, IGF2R, B3GAT3, PID1, RDH10, MED30, CDKN2AIP, YWHAH, CCNJL, OAS1, KIAA1217, ZNF528, HAT1, MLLT6, CMBL, CSNK1A1, RIN1, CLDN2, ARID4A, VCP, SRP68, RSPRY1, HOMEZ,
STYX, MTFR1, TAF4B, STARD5, CHMP1B, FAM133B, TRAPPC11, C1orf21, CHD2, STAT6, AKR1B10, MED17, MARCHF3, PRAG1, WDR76, TRPM7, CTNNA1, RHOB, EBF1, NDC1, MKLN1, MGST2, CIAO1, LRP6, INTS14,
ZWINT, RPS12, CARMIL1, CIZ1, BCL2L11, MDFI, SRI, LAMP1, EHF, HAS1, USE1, PTRH2, SERPINI1, MFSD2A, FAM161A, ZNF311, SPPL2B, HAUS7, ABHD14A, RBM5, PANX2, MTERF3, GARRE1, RTEL1, DCAF8,
MSRB1, UNC45A, BBX, WWOX, KPTN, LIAS, MGRN1, PPM1F, CORO7, CDC14B, TMEM183A, KCNQ1, NUDT12, TMEM229B, TMSB15A, CLCC1, CCDC43, TXNRD2, STARD7, CCDC198, MON1A, BAHCC1, MST1R, MARF1, ZBTB37,
VRK1, RAB11FIP2, EI24, PAAT, CNGA1, ADGRF1, OTX1, KIF3B, LCORL, UGCG, TEAD2, OVOL2, RBM28, FTSJ3, MCMBP, RTKN2, STARD6, ITGB4, LSM12, UBE2D1, FAM228B, VWA8, NUCB2, ADK, PIK3CA,
OSCP1, GLUL, DPM1, MAPKAPK5, PLD3, SNAP91, ZCWPW2, SNAP23, FCRL2, DGKG, HNRNPU, MTX2, AKAP10, KRT10-AS1, PRDX6, ZMAT1, RUVBL1, C5orf15, GIMAP4, C8orf58, TIGAR, HEMK1, ZNF616, PRPF19, AP4M1,
PSMD5, F2, XRCC5, PPP2R1B, SAYSD1, SLC66A2, RPL7, NT5M, SH3RF1, SNX21, PTGR2, NUTF2, KAZN, RPL17-C18orf32, RPP38, ANKS1A, CRYBG2, TBKBP1, SPRED3, FRG1, ZNF511-PRAP1, MRPL42, FCRL6, TPCN1, ATXN7L3B,
MCCC1, KAT2B, ANAPC15, EIF2S2, SELPLG, TOMM6, TUFT1, NSMF, C18orf21, PMP22, ZNF891, CNIH3, ACY1, LEF1, FGFR1, HDAC5, RPL14, MCM3AP, ULK1, TUBB3, TMEM217, FIP1L1, NDUFA2, PCK1, MLX,
DPH3, GPR18, UBR1, C9orf43, TET1, TRAJ7, SHPK, MIB1, ASB6, KLHL4, ZNF106, NEK2, FAH, EHD1, KATNBL1, PALLD, KDM4A, TMEM63C, FAM81A, TMEM40, ST3GAL6, EIF3B, ARL11, TMED8, SLCO4C1,
RHBDD1, RPS4X, RAN, SCEL, MPZ, EEF2KMT, FASTKD2, CNOT2, NTPCR, MTAP, BMP8A, USP32, GPR19, CALD1, TRIR, OGFOD1, BTN2A1, DYNC2H1, PASK, NAPB, SDF2, GCLC, CDKL2, TMCC1, MCU,
RPL39L, ATP2A2, MNAT1, BTBD1, DCPH1, TPI1, BATF2, TOX2, ABCC1, TTC38, GIGYF2, TRIOBP, MRPL52, LRRC8C, RGS6, ZNF212, LARS2, PREX1, MOB3A, SENP3, ESPNL, CDK5, PANK2, CYB561D2, SYMPK,
ERGIC1, TLR6, ZNF684, RHOBTB2, CKS2, HSD17B8, TERF1, TKT, KATNB1, RPL18, REXO5, NARF, HEXA, MARCKS, OGG1, IL31RA, C6orf136, DNAJC10, VPS45, ACTR1B, SLC26A2, C5AR1, GBP7, NOA1, EXOC8,
TMPO, FERRY3, WDR75, NBPF3, SPSB2, RABGAP1, PAPSS1, TLN2, LIPT1, DMPK, SLC43A2, AGAP6, GNL1, ADAM8, TRDMT1, SAMM50, CALCRL, AIP, ATG5, SH3BP4, GRINA, NDUFC2-KCTD14, UBE2O, BBC3, PIGK,
PNMT, TRIM41, MYH7B, ADGRL1, HAUS3, KLHL27, CDC14A, GNPDA2, DUSP3, SAXO2, MRPL40, ADAM19, SENP6, S100A2, MMD, ATP5ME, BBOX1, CHMP2A, GCAT, DUSP15, PITX3, SEMA3B, CNKSR3, SNRNP70, GABPB1,
ATP6V1D, CYP26B1, PEBP1, MCEE, FAM111A, GABRE, RNF11, MIB2, CST2, CFAP221, PRELID3B, SYSRN, ZNF264, NFIA, LOX, FOXRED2, TXNL4B, NATD1, RPL6, MRPS5, PRELID3A, SPRYD4, DCUN1D4, RAB3B, SPRYD3,
ZNF738, ATN1, ADH7, HAUS6, FRMD3, UXS1, TTC22, NOPCHAP1, MTCL1, DLX2, SLC66A1, CPT2, MYL6B, MFSD2B, FKBP3, ATP1B1, AFMID, TXN, LONP2, SMARCC2, TSLIG1, ZNF697, LRRC37B, RGS14, CASZ1,
MFSD12, MYRFL, OSTF1, LMAN1L, PIK3R1, DOLPP1, SREK1IP1, GART, XPNPEP2, CTSD, RARG, LYRM7, SEMA3F, MASP2, NDC80, TM2D3, ASCC3, MTMR12, RNF182, KBTBD7, PAAF1, UTP20, SPRED2, P2RY2, ZNHIT3,
METTL15, ENPP3, PM20D2, SERPINH1, PUDP, CFAP263, COMMD1, CPXM2, MAP3K14, UBE2G1, TRIM8, DSN1, MEST, TMEM44, COPS7B, SUGP2, PSMA6, DYNC2I2, FASTKD5, SASH1, SP2, RBM45, DGAT2, PCNP, CCT2,
LPXN, PRR7, ZNF256, CBFB, SLC31A2, OARD1, ENTREP3, GTF2H2C, SCYL3, TSNARE1, DPH2, SPTLC2, PLEKHM3, PPP1R15B, CDC42SE1, CHMP4B, NEDD4, SMG1, COMMD6, MYO9A, UAP1, GRSF1, ZNF322, ITGB3BP, MRPL32,
CHRNB1, PAM16, DUS1L, ANO1, BLZF1, CLDN10, CLTRN, SSR2, TM9SF2, PDCD6, PATJ, SH2D6, FGF21, GATD1, TIPRL, LRRC8D, TTPAL, MYO16, MKNK2, HUS1, ANKRD22, FHL2, MED15, UFC1, FOXH1,
PER3, SERGEF, ATP5MJ, MAN2C1, ACOT7, FAM91A1, SLC26A9, CIPC, CD52, CORO2A, SPINK4, TET3, FDFT1, HERC3, SNX3, AGA, DDX59, BICRAL, FAM218A, EFR3A, GTPBP4, TMEM25, APBB2, ANXA1, ZNF22,
MICALL1, OXSR1, DAPK3, NSUN4, TENT2, ZNF362, TMEM161A, HPN, PHKA1, DNAJC19, SHROOM1, TCOF1, TUBG1, NDUFB2, RASGRF2, RPL35, SLBP, TUBGCP4, PYCR1, CSTF2T, LILRA2, BIRC5, SESN3, ZNF101, SLC5A2,
ZC2HC1A, CHLSN, HOXD3, ARHGAP12, SHKBP1, MTNAP1, ERN1, CSNK1G2, ZNF155, TPP1, TMED7, IK, ISL2, RASSF1, A2M, RNF123, PSKH2, CALM1, TBC1D31, CHEK2, C16orf46, FBLN7, TBC1D22B, KIFBP, RPS11,
ERI3, SLC14A1, KLC1, PPP4R3B, TMEM179B, APOC1, RPUSD4, MRAS, TBC1D20, BCL7B, SLC2A5, BICC1, A3GALT2, SLC12A6, DUSP13B, ZNF43, PRKAB2, NMRAL1, ZNF783, ARHGEF37, KLHL28, BPHL, ZNF768, FAM3A, ACAA2,
WSB2, ZNF441, ACTR2, DNAAF19, EXOC3L4, ATP2C1, SMPD1, AKAP17A, IRF2BP2, AEBP2, SNX22, CIMAP1B, RPE, DESI2, LAMTOR4, LIAT1, MOSPD3, KCNK1, IRAK1, MYBPC1, SUCLG1, MYO5B, FPR2, CCDC71L, PRKCSH,
RAPH1, H2BC17, UBE2Z, CFAP206, MAPK8IP1, STRIP1, RBM12B, NUDT21, SESN1, DSCR8, FAM186B, PTBP3, USP40, ZNF605, XPC, URB2, TNNI3, CYB5A, ELMOD3, CCR1, OR5BS1, IFRD2, TSLIG2, P3H1, GLA,
DROSHA, KIF3A, ZNF433, KLHDC4, ZFP91-CNTF, RTN2, PRUNE2, DCAF17, ATL1, SLC45A4, TXNDC17, CFAP36, PLSCR3, LINGO1, ASNSD1, SERTAD1, BMAL2, PLEKHO1, ELOC, SAR1B, CNTNAP2, CEP152, ZNF655, CNPPD1, IFNGR1,
TNNI3K, PTK2, HCN3, PPP1R12B, UROD, TM4SF19, DYNC1H1, ANXA10, CFAP95, SIRPB1, ZNF740, HTATSF1, TFB2M, BEX3, LHX4, SRP72, ZNF283, STRAP, ZSCAN20, TAF9, LMAN1, METTL5, GSTM1, TRMT6, C10orf90,
ZNF500, ABHD11, RAB12, ZMYND12, MRTFA, IFI30, ZNF706, MCC, CEACAM1, ZNF485, TCAF2C, ACADVL, CPE, SLC25A44, PLIN3, NECTIN2, EMC3, KIFC3, ANXA7, WDR13, S100A16, TOMM40, TSTD3P, MAD2L2, TCF19,
IFNA17, NEU1, SHANK2, HSP90B1, WASF2, HSPA1L, MMP1, UVSSA, GCLM, UBA3, FUNDC1, RAPGEF2, CD72, MLEC, TMEM39B, COX5B, SLX9, RASSF10, EEF1G, ARFGEF2, MED6, MISO1, MTMR10, TSPAN14, SFPQ,
ATP6AP1L, C1GALT1, P4HB, MADD, CELF1, FAM204A, CD274, ZDHHC6, MYPN, ADIPOR1, CSK, CAPZA1, EPHX2, IFT57, GOSR2, GCNT3, M1AP, ZBTB7A, CCDC28A, SYS1, PIWIL2, ETV2, NMT2, PER2, INTS7,
UTP11, EPN3, MRPL47, RNF214, GSDMD, DLD, FAM53B, MRPS14, SH3D19, MS4A8, MCIDAS, GPALPP1, MEF2D, MIMS1, TPRG1L, RNF157, USP51, SELENBP1, SLC39A11, SLC39A10, OSBPL7, MCTP2, TRIM72, CRTAM, ICAM1,
SEMA7A, TRIM68, MGAT1, DPYSL2, NNT, HAVCR1, FAM78B, MYOF, KCNIP3, AXIN1, SUPV3L1, ZNF136, VRTN, PHF20L1, ZNF185, TMBIM1, CELSR3, RNF113A, ZNF26, NCKIPSD, LLGL2, KIFC1, PPP4C, VDAC1, STK35,
ADGRB2, ARHGEF26, FAM86C1P, SLC25A53, SLC11A2, RASGRP1, PROKR1, RAB21, PIM2, COX18, DAGLA, YPEL1, PHB1, ABL1, GLMP, RFX2, FGFR4, PCDHGC3, SLC66A1LP, RFC2, TMEM192, TIMM21, OSBPL3, PARL, NEDD8-MDP1,
LNX2, KRTAP10-6, CLN5, CXorf38, NAA16, ESCO1, NCAPG2, TUBA1B, TNRC18, SLC23A1, SLC67A2, HK2, FRYL, SERP1, GABARAP, SPI1, TCEAL8, NRSN2, UBN2, P2RX7, TAF2, UNC5C, PSMB6, ACLY, RB1,
SLC35H1, LACTB2, E2F4, TBC1D32, OSGEP, LETM2, GNA13, AP2A2, KRT16, SLC41A2, PAPLN, ZDHHC18, MED21, DHRS4L2, ANK1, HOMER1, STON2, PDIA5, SAR1A, SRSF6, THRAP3, RAPGEF5, SOCS3, RHOQ, LRRIQ3,
KIF23, CYP51A1, IL17RA, EIF6, LANCL2, TCTN1, ACAP3, MSMO1, DNAL4, PTMS, AP5Z1, CHFR, SQSTM1, RAB11B, STARD9, PRSS27, NANOS3, SMARCAL1, GNG4, ZNF502, KCTD7, MAN1B1, PPP2R5C, BCL2L12, FASTKD1,
PMS1, TYW3, ZNF564, NUMBL, SSU72, RAB5IF, SKA3, HLA-B, ERLIN1, PRPF38A, PFDN1, DUSP11, WDR55, G0S2, RPS17, TAF7, POLK, KRABD2, SLC16A1, UTP18, CENPC, SNRPA, TSPAN4, SSBP3, IRGQ,
NIPSNAP2, PRMT2, ZNF569, OTULINL, GRK1, CAST, SLC9A5, TYW5, CAAP1, ZNF17, ODAD3, CREB3L4, ZNF737, SATB1, VPS37D, ALYREF, ZBTB44, SNX4, PHF12, SEC31A, TRIM29, CPEB4, DIPK1B, MAPK10, IQCK,
FAM86B1, ABCC3, RCOR1, SYT8, CCDC174, RPS2, PCOLCE, IQSEC1, GPRC5B, EFHB, KIAA0513, RPL24, RGP1, TPM4, CDKL5, BCL6, MFSD11, HECTD2, SPINT1, ZNF491, MACROH2A2, COMMD9, TFEC, THUMPD3, FAM241B,
AQP1, CYBB, NPAS4, PACRG, COA5, LEPR, RNASEL, LZTS1, NME7, ZNF862, STARD4, RPS14, TMCC2, COG7, CCDC127, NEURL2, HAVCR2, ZCRB1, SETDB2, PLS1, CCDC163, HOXB2, CARD14, MLPH, EEIG1,
FAABTP, FARSB, SLC35G2, MPP3, MRM3, ERBB2, PGRMC2, SFT2D2, GABRQ, TTLL1, ITIH2, UBE2D4, NUDT3, YJU2B, COX6A1, TSG101, DCBLD2, ZNF341, UCHL3, ATXN2L, TGFA, SCAF11, EGLN3, CYFIP2, GCH1,
HROB, COMMD5, BRI3BP, GPATCH3, P2RY6, ZNF222, POLR2D, GNAI2, KRABD3, AKR1C4, TJP2, GBX1, HIKESHI, SIRAL2, ZYG11A, PLEKHH2, FAM168A, BCL11B, DDX55, GGH, THAP5, STEAP1, TMED4, HSP90AA1, SHROOM2,
QARS1, SLC35C1, MTPAP, UBA2, FUCA1, TBC1D22A, CCDC124, WDFY1, HNF4G, C2orf69, CCDC107, UBE2S, EFNB2, HINT2, NEMF, NRDC, VCPKMT, MT1A, POLR3A, ESD, TPM1, STOML1, SELL, RIGI, ACVR2B,
C16orf95, CNOT8, PAXX, ZNF234, BUB1B, HERC4, RNF224, MAIP1, HLX, GCNT2, INF2, MED1, GRB7, RERG, SMIM9, RCHY1, GCFC2, MAP7D3, CCT7, GINS3, PSME3, ARL3, TBCE, SLC25A21, ATP13A2,
SEC14L2, EIF4E2, TRAV13-2, SH2D4A, MTUS2, PRKX, HNMT, DDX10, GPR87, NXN, SH3BGR, CCNB2, KLHL26, ZNF559, DDX18, NEK7, HNRNPK, CUL7, CHP1, SGK2, PTP4A2, MAOA, FSCN1, EIF2B4, TRIQK,
ZNF589, MKKS, C7orf25, COXFA4, UHMK1, GCSH, HNRNPH3, ANTXR2, CHKB, PCNA, ZNF594, MAPK14, C21orf58, ZNF526, PIP5K1B, ZHX1-C8orf76, DMD, IFT54, MMP15, USP25, CHML, TAF13, HAS2, GPRASP3, LARP1B,
USP48, NUDT7, ENPP2, RAD54B, OTOP2, GRIN1, SUZ12, MALT1, CUL4B, SSH1, TST, TRPM2, PMM1, RPIA, GSTM2, TUBB, HSDL1, XAB2, FBXO46, CITED2, TRIM2, SLC37A1, ZFP2, BMPR1B, CMC1,
IPO8, ATP5MC2, ZNF585B, RRS1, RAB24, METTL25, POLE2, PLEKHG5, MSL3, MVD, FAM3C, ARLN, MCM10, CYP2C8, CHI3L2, BKGD, CIAO2B, TRIM32, ICE2, VCL, TMEM178A, SPTLC1, ARMH1, HSPD1, BLVRB,
ALDH3A2, HBD, UBAC1, MAPRE3, IMMT, SLC60A1, LRCH4, DNAJC14, STEAP3, SEMA6B, SLC7A6OS, CTSH, SP7, PITPNB, MET, TRGJP1, C17orf58, GOLGB1, TGFBI, CTSA, CTHRC1, E4F1, RPS15, NEDD4L, ARMH3,
PEX10, LLGL1, LTBR, SCFD2, CDCA2, GEMIN2, NFKBIA, ATF7IP, NOP53, GTF2H1, ARHGAP31, RAC1, RPL37A, FRAS1, HP1BP3, MARK4, FBXW9, RNF38, TCF4, HADHB, NDUFC1, BRIP1, RHOG, NEURL3, RAB34,
ABITRAM, GHDC, CFAP68, INPP5F, IFNLR1, AP1G2, EOLA2, FOXO4, UBXN11, AP4S1, CAPG, HUWE1, NEMP1, TMEM94, ZNF572, AIG1, KIFC2, PEBP4, LOC440313, WSCD1, STX8, SUGT1, PLAA, MOCS3, EGR1,
MANBA, ICAM2, ZNF507, ATP6V0B, BAHD1, RAET1E, ARHGAP11A, ZNF468, STK32C, WARS1, UCKL1, DDX5, MTG1, MAP1LC3B, SPINK5, SENP1, EDEM2, MAGOH, EEF2, IL12B, CMC4, CXXC1, SF3B4, DCDC2, TMOD3,
CCL4L1, AMBP, FAM171A2, GNPNAT1, ZNF675, C1QA, HSPBAP1, NSD1, CABLES1, LCN2, MBD1, PLA2G4C, TMEM14C, ZNHIT6, MYO1C, C10orf71, PKP4, GALNT11, KLHDC9, G3BP1, RPS21, MAPKAPK2, COQ4, PFDN6, RPL7A,
RLIG1, UNC93B1, EXOSC8, CD47, MS4A3, JUND, TRIM35, H2BC13, KLRD1, KPNA3, TMEM62, SCAF8, OSCAR, H2AC25, HMBS, SMARCA4, TTLL9, NBPF1, RAP2B, ABTB3, NAA20, PATZ1, CADM4, MAPDA, KIF21B,
RTP4, CLCNKB, KLF16, PKN2, MTDH, RBL2, ZNF260, LIN54, TNFAIP1, HMGXB3, LAMTOR2, ATP6V0C, ENTPD5, DCAKD, EDEM1, NCDN, MISFA, ENOPH1, MRPS18A, TRIM61, WNT2B, IMPA1, AKAP8, RFNG, CCDC80,
ZNF705A, OTULIN, IRF2BPL, SPCS3, ZNF695, MRPS35, IFT43, TMEM181, SELENOW, RYK, ATPAF2, ZSWIM6, PIGZ, TMEM150A, OGDH, MKRN3, ANKHD1, DNM1, UXT, DNAJC13, LDLRAP1, NDUFAF6, TBP, FBXO47, FRMD5,
ORC5, CCDC25, COA1, RBM41, TBC1D8, MPC1, ARFIP2, BTBD19, NDUFV1, ANKMY1, ANKRD12, ZBTB7B, RPL12, SMARCE1, MAFB, PARS2, PPARGC1A, GTSE1, TMEM120B, NDUFS8, TLL2, NSD3, PARP3, CSF2RB, SMDT1,
ZRSR2, CHRNA7, EDC4, HSPG2, PAPSS2, IL1A, SERPINB6, NCK1, TRAPPC2, LINS1, C1QL1, AP3B1, LAMB1, STAT3, MNT, PLA2G2E, NAA60, PIF1, KDF1, GIPC1, ZNF613, UBE2B, RNF168, ZNF461, COPB1,
TRIP4, ERO1A, ATP4A, MYO1F, ZNF70, APOL1, PACRGL, N4BP2L1, SNAPIN, ZNF850, LTBP4, KLK4, MID1, GLO1, C8G, MND1, TUBE1, MAPK13, DHX38, RPF1, NSMCE1, CLASRP, GPATCH4, ZNF286A, NWD1,
SMIM35, U2AF1, ITGB1BP1, TCTN2, RASA1, HYAL2, ZSCAN21, IWS1, NSRP1, OSTC, ZNF707, CELF2, ASGR2, PATL1, SNX27, SYNCRIP, EFCAB7, SIN3B, C11orf24, DHDDS, NFE2L3, GFM1, TMEM263, JAG1, BTNL8,
EIF2AK3, CALU, METTL8, IPCEF1, NR2F2, ZFAND3, MED25, FLRT3, GEMIN6, REEP5, HINT3, PRPS1, ST7L, PSMD12, TMED9, ORMDL2, TRMT44, HNRNPD, YBEY, ZHX1, GFPT1, SYNE2, AP3B2, APOBEC1, ABI1,
UBASH3B, ALG5, ADGRB3, RDH5, DBF4, PNPLA4, TSTD2, KIAA1328, CD33, TBX18, COA8, PAN3, ZDHHC8, ARMCX6, ESCO2, GJB4, ZNF557, TP53BP2, C10orf55, HTATIP2, CMAS, ZNF182, ZNF134, TSSK6, PPIL3,
PARD6G, MROH2B, ANKRD46, SEC23B, ZRANB2, SARS1, MAL2, ABCA6, NR1H3, CENPB, CREBRF, CYP2S1, PPFIBP2, GSTM4, ZFP14, SLC38A7, ZFYVE16, ETFA, SSBP4, SARNP, RHOBTB1, NKIRAS1, RCC1, IFITM3, PTPN13,
SUSD3, KIR3DX1, NDUFS2, UBE4A, SNRPB, NIPBL, CEP41, MYZAP, PSMB3, RPRD1B, CD180, BCL7C, MFAP1, TMED2, ARHGEF38, ABCD2, ISLR2, LEPROTL1, MAMDC4, NCOA5, PDK3, ZNF747, FAM135A, R3HDM1, THEM4,
GEMIN4, COG5, USP15, MKRN2, ARMC1, DCAF13, LPIN3, RNF217, SLC16A5, GRPEL2, ACTR1A, MAPK8IP3, FBXO8, PRKCQ, MRPL38, ZNF654, ANKRD50, ZC3HC1, CTDSPL, SERPINE2, GNAZ, SUMF1, ZSCAN5A, DCUN1D3, CHIC2,
ARPC2, RPP21, RRM2, DHX37, RPP40, DNAH3, TMPRSS11E, ZAR1L, HTT, TIGD4, INTS6, NSL1, RCAN1, UBE3C, MGP, KCMF1, MAP2K1, C4orf33, RPL22, PSMB9, C19orf73, SLC25A37, GJC1, APOOL, TRPC4AP,
EPCAM, SPC25, HABP2, FKBP15, PTK2B, PSMB8, GIN1, SAXO5, PRKCH, OSBPL8, DENND4A, NICN1, RPTOR, SLC12A8, CEP76, NAIF1, WRAP73, ZBTB41, IRAK2, EMC1, SOX4, MTERF1, LEO1, TCN1, GDE1,
XBP1, RYR1, ATG16L1, USP21, MCF2L, ATP5F1A, SHC4, FSD1, LRRC75A, SREBF1, CDC26, NUP43, API5, SLC6A12, AHDC1, CTSE, IARS1, SPHK1, ZNF181, MAP1LC3B2, TLE3, IFNB1, RBBP7, ENDOV, PDF,
SELENOH, POMGNT1, GOLGA3, GIMAP2, PIGBOS1, ATP8B2, EVI2A, PIK3CD, MATR3, SOX13, C5orf22, GPR160, MTMR11, MYCBP, EIF5B, FXR1, LYPD1, TBC1D10B, DHX29, B4GALT2, UBALD1, DCXR, ETHE1, NRCAM, GORASP1,
SLC25A22, PEX39, PJVK, MELTF, SSBP2, SLC71A1, ASCC2, TWSG1, EIF4EBP1, TBL2, BBLN, BHLHE40, THAP7, CEP290, ENAH, HIVEP3, TBCCD1, TSPYL1, PPIL2, HEATR5A, TSKS, NSD2, ZDHHC9, PEMT, DRAM2,
ZNF300, FAM168B, ACSL6, ATF2, PLEC, DNAJC3, ABL2, AAR2, DNASE2, CD300E, MFF, ATAD2, SYDE2, SCYL2, TNFSF18, SYCP2, LAMTOR1, SH2D3A, PALS2, BNIP3L, DLX6, VAT1, ZNF878, EIF4G1, CAVIN3,
ZFAND5, SPCS2, HECTD3, NAXD, FAM107B, DIP2C, BCAP29, ZNF16, UBE2R2, PMPCA, CLEC5A, SPDL1, TRIM15, ZNF709, SLFN13, ZNF385A, PTPN7, NOL10, SLC25A4, MBD2, RAB5B, ENPP1, FBXO31, SDHD, RIPK2,
RBM18, MSR1, PSME2, VPS26C, NT5DC2, RPS26, ATP5MC3, PIGN, NARS2, IGHMBP2, HBE1, WBP2, HAP1, PPP1R3E, SCAMP1, RHOD, DRC9, AGBL5, SMIM14, ZNF785, ZNF544, LANCL1, CFAP57, NOSIP, PAK6,
OLA1, THRA, PPP1R8, COL4A6, FKBP14, CTTNBP2, C2orf68, SFXN2, SNAPC2, LMNB2, DHRS3, ANGPTL1, FBXO32, NLE1, CAPZB, LEMD1, EPS8L1, FAM124A, LYRM4, SFI1, EML2, NSG2, DCTN3, LACTB, TEX15,
FCER1G, COQ10B, BPTF, TIFAB, KLF3, ZNF587, DUSP19, DR1, STX18, PHC2, TXNRD3, STOM, ZBTB42, DDIT3, IFT25, E2F1, FZD8, ZFP64, TXLNB, SNRNP200, SLC5A11, PPP1R12C, AMMECR1L, BRAF, PPT1,
WIZ, EAF2, PSAP, ZG16B, PPIF, MYNN, SMAGP, CDYL, TRPT1, SPRR3, KIAA1191, SEMA3G, RAB3C, PLA1A, PIP5K1C, KCNE3, SMURF1, SMAP1, CDC42EP4, C11orf91, WDR1, CACNB2, MRPL57, ZBTB20, BORCS5,
CATSPERB, ZNF664, SELENOO, STX16, PADI4, ZNF195, CKAP2, AFF1, GARNL3, BAIAP2, ABHD17C, ESRRA, PSD, PIKFYVE, COX17, DVL3, COPS5, CNTD1, NGDN, FUS, SEPTIN2, GPR176, MCOLN1, ZFYVE28, RER1,
SPTAN1, NFATC4, SLC4A8, AKAP6, GXYLT2, TONSL, CRYZ, RFC1, COL4A4, FAU, ZNF319, RGS5, INO80, ADCK5, GALNS, ABTB2, BBIP1, FCHSD2, PSMD8, TOMM5, FCHSD1, TMCC3, ZFPL1, SRPX2, ICAM4,
KIDINS220, ATP2B4, FAM167A, CFAP107, TRAPPC2L, ARL4D, FLVCR2, BTK, RCSD1, STEEP1, HDAC2, GAPT, RWDD1, RBSN, PPP2R2A, ZNF169, WRNIP1, POLR1G, NMNAT2, PABPC4, LTBP3, UPK3BL1, ZNF784, FNBP1, TPCN2,
MAGEF1, TRIM14, PSMB5, TWNK, HLTF, DHX57, TACC2, EXOSC10, CDC20, LSM10, ZNF608, CLEC16A, SEPTIN6, AQP7, NRL, ASPHD1, PDGFRA, STX11, PSENEN, CPAP, CLIC1, BSDC1, CTNNB1, KLHL3, RANBP3,
ZC3H12D, ARHGAP21, KAT6A, EIF2S3, SEMA4C, KHDRBS3, TRIP13, ZNF780A, NSMCE2, COMMD7, AP3M1, RELCH, MYH14, EYA3, ELMO3, RIT1, PNPLA1, UBA6, GLRB, ATP5MC1, ATOX1, MEA1, NIT2, TEDC1, DISC1,
GLE1, SPATA20, DNAH7, KTI12, ULK3, FBXL3, ZNF205, NKIRAS2, GBX2, SLC9A6, KXD1, SPIN3, EPSTI1, PRDM1, ELAC2, VAV2, CYP46A1, POLDIP2, MPPE1, EIPR1, GCHFR, CTPS2, WDR5B, CORO7-PAM16, PDIK1L,
IL10, TESMIN, NCOA4, PIDD1, GYPC, NELFE, FGD4, PSMG3, SERTAD3, SYCE2, ZNF219, ZSWIM3, RRAS2, SLC39A4, VHL, SLC6A19, SIAH1, AMN, EIF3I, EFHD2, ZNF586, MRPL37, ETF1, ALG8, FASTKD4,
SLC2A4RG, FAM53A, NANS, PPFIA2, PDSS2, MTO1, NDUFB4, ECH1, C1orf74, FOXD3, EIF1AY, ING2, KLHDC2, ZNF345, SH3BGRL3, AP4B1, FGD2, NAA30, LRIG1, SYVN1, TAF9B, DNTTIP1, PLXNC1, DIO1, NDUFB6,
PDAP1, PI16, UGGT1, BLTP3B, IFT70A, NAALADL2, LMTK3, PIEZO1, ROMO1, EARS2, CKLF, SLC16A7, MRPL16, TAF12, AGL, GOLGA5, KRTAP3-1, CNGA4, COMMD2, CALR3, PACC1, DNAJC18, PANK1, CDK10, CDH5,
SSH2, GRK4, NEBL, ATP6V0D1, NIPAL1, CLPB, CLTC, YTHDF3, VPS72, ZSWIM4, SYTL2, LNP1, HTR1D, DHRS4, TSSC4, GPM6A, ECHDC2, SAAL1, FBXO34, KIF11, ACTR3B, OSGEPL1, DOHH, SLC26A1, PLCG1,
ATF4, TIAL1, CD300C, TSKU, ZNF280C, SLC18A1, DNAJB4, PDPK1, CES1, GNGT2, SAMD3, CDHR3, MTERF4, STIL, SWI5, SLC38A10, MAGIX, KLK6, UGT3A2, CYTH3, AIM2, POLR2E, COPA, ZNF430, PTGFRN,
SLC39A7, RPS27A, PANX1, VPS13C, SIGMAR1, C1QC, ALS2CL, SRPK3, RAB26, SDCBP2, SLC9B2, CCL3, ZNF277, ZNF273, MAN2B2, TMOD1, BST1, TAP1, SLPI, ZNF836, TTLL3, CUL4A, PPP1R14A, MAP3K21, RCE1,
LRRC42, DCHS2, ZNF253, KLF1, B3GNT8, AKT1, HOXD12, FDXACB1, HGH1, MAGOHB, SCYL1, BCO2, ZNF235, TSPAN9, UQCC4, LYRM1, MRPL43, SPRY1, VPS35, GLOD4, FNBP4, ZNF782, EMC6, POLI, PTPN2,
COX11, ELL3, EXOC7, ZNF266, DPM2, ABCD1, CMKLR2, CDCA7L, PACSIN2, MAGEH1, RFC4, VPS13A, RANBP2, CLU, CHMP4A, PAN2, HSF2, TCF12, PPP2R5A, SMYD5, MTLN, PRSS23, ARAP2, PDP2, ALPK1,
MAPK12, TCF7, TLN1, DEXI, IBTK, HMGN4, OSBPL9, TENT4B, MX1, MAPRE2, FXYD6, ZNF788P, COL4A3, MRPL3, COL16A1, GIMAP5, CEBPB, FFAR2, NPHP1, SLC38A6, STARD3NL, ZNF227, PIGG, TVP23B, RSF1,
RAD50, SCRN3, VSIG8, APPL2, RADIL, DKKL1, PRKAR1A, ZNF226, SMIM13, NEIL3, C6orf89, ZNF568, MT-ATP6, MROH8, CLN6, CCDC102B, MTHFS, TBC1D17, DYNLT1, GON4L, FLI1, FAM47E, ERICH6, NFIX, HTR3A,
FCGR1BP, LMBR1L, BUD13, MT-ND6, DNAH5, PRDX5, NDUFB1, B3GNT5, PPWD1, EBNA1BP2, TMEM51, TEX30, NBAS, KIF17, SCN5A, ZIK1, PRPSAP1, SESTD1, DTX2, ZNF726, NLGN1, DNAI7, SELENOT, ARL6IP6, SLC39A3,
TYMS, HSD17B10, NRDE2, LRATD2, PAXIP1, STK25, NUCLEOLIN, ESYT2, UPK2, ZNF12, TMTC2, ZKSCAN4, UNC119, SNAI3, FAT1, TBL1XR1, B2M, ZNF799, PYROXD1, MGAT2, SLC22A11, ADAM12, FUNDC2, CRAMP1, CFAP161,
MSLN, OGN, NUDCD2, THOC3, CIMIP5, DAD1, HGS, MZT1, ZNF304, CEP83, MMUT, SMAD2, RNF19B, HNF4A, RPP25, MAP2K5, MACC1, MBLAC1, COQ2, ZBTB45, WRAP53, ETV3, FIGNL1, IL13RA1, NHEJ1,
FOXC2, SLC29A2, ABCB8, SLC22A5, KIF16B, SERTAD2, SIN3A, C1orf159, RBFA, APOLD1, GNL3L, AFAP1, ZC2HC1C, PRRT1B, DUT, BACH1, TMX2, NQO2, TMEM53, HSPA1A, LTK, TSC22D2, RUMY2, PCNT, ATF7IP2,
CDC45, HAUS1, ATXN7L1, MYBL1, CORO1A, IDH1, RETREG3, LRP1, EXOC2, CSE1L, SNX25, CCL5, DUSP10, ERLN, CEP72, RGS22, FXYD7, RPL8, ZNF704, ERMAP, CRLF2, EXOC4, SH3RF2, TARDBP, WDR37,
GSTZ1, CDS1, ZNF765, VTN, RSPH14, CCNA2, PMFBP1, TPD52, RXFP4, ATIC, FUT4, TUSC2, SLFN12L, TPD52L1, INTS12, DDO, CHCHD4, CYB5R5, CDC42EP2, HSD17B6, ARHGAP44, F3, PUM3, KLHL35, NECAB3,
FOXM1, CRY1, ZNF821, PIGS, BIN1, MAST1, KMT5C, RNF185, TRMT5, GPR3, FXYD2, WDR27, PGBD4, NDEL1, UQCC5, CAP2, WASHC4, N4BP3, FANCG, CDKN3, THUMPD1, ZC3H15, CTBP2, KAT5, ZNF410,
RPL19, AZIN1, RPF2, FBXO33, BRCA2, DFFA, ACY3, UBOX5, DUS4L, LGALS2, P2RX5, AKIRIN1, SERINC5, ACKR2, ZNF587B, VPS53, POLD4, ALAD, FN3K, EEPD1, CHAC2, ELP6, ROBO3, BIVM, TMEM221,
FAM20A, DNAI1, TIMM50, NACA, PBRM1, GSE1, TAB3, TEAD4, TREX1, NDUFC2, TRIO, CAPN7, TMED5, ANKRD33, ZNF207, LGALS3, THSD8, PDP1, FAM186A, HOXA7, ACTL10, COL4A1, SLC25A3, JPH4, PTGS2,
EZH2, CCDC121, MARCHF9, FEM1A, XPNPEP3, ARHGAP11B, TRIM28, TENT5C, PLCB2, TSC22D4, GRXCR2, MS4A14, TRBJ1-1, ACYP2, UFL1, C1R, LEPROT, PDCD6IP, H2AX, ZFR, PARN, CP, SARM1, TRAPPC6B, CNDP2,
MRPS21, C16orf54, FOLR2, JAK2, PLAUR, GEN1, SIGLEC6, VWA1, MED10, CARM1, EHBP1L1, TDRKH, LEMD3, ABLIM1, ST6GAL1, C8orf88, APOBEC3B, GPSM2, FFAR4, PRRG2, CDC40, MAPK15, SDSL, ERCC8, RNF2,
CTU2, ADARB1, PROSER3, NR3C2, RAB3D, TRIM27, NAA15, TEC, PEAK3, DNAJB14, CDC42EP3, TARS2, CD4, PIK3C3, DNPH1, SHF, SLC12A1, ANKRA2, CHDH, CRYL1, PIK3CB, SPATA2L, RBM4, ELP2, ARFGEF1,
DDI2, UFM1, GNA11, MNMIP1, MORN5, ZNF652, ZSCAN10, TIMM17A, PLCB4, MED31, DYNC2LI1, PYCR3, GPR173, TOGARAM1, PSCA, MAVS, ZDHHC14, NFKB2, TMEM69, ZNF451, PHPT1, ORC1, GNS, HPSE, POU5F1,
RAD9B, ZNF791, EPB41L1, CYSRT1, KATNIP, RBAK, PSMG4, CDCA8, TNFSF9, BCR, TRIM16, MXD4, SHLD2, NR1D1, FXYD5, CC2D2B, ADGRA3, NRAS, DPAGT1, RBKS, SGMS2, ZNF230, ANGEL2, C9, IFIT3,
WWP2, UEVLD, TBCK, FAM13A, PEX11A, SNRPB2, GUCY2C, CENPN, RAPGEF6, PLK4, RC3H2, G6PD, DOP1A, MTM1, S100A14, CD2BP2, MTRFR, NENF, VAPB, SLC41A3, FOXO6, SPRYD7, ZNF570, RUVBL2, DDIAS,
ALDH16A1, SMPD3, TNFRSF17, TBCC, SIRT1, POP5, HJURP, COX16, ZNF714, PURB, AGPAT4, DUSP21, LRRC74B, H2BC4, LAS1L, HOXC6, OTUB1, EIF2B3, EDC3, TRBJ2-3, MIEF2, MZT2B, BSN, SNX24, TLDC2,
PADI3, CNNM2, ALDH3A1, VDR, ZNF407, SPEN, PPP2R5E, TOR1AIP1, KLK8, AFF4, SH2D4B, TUT4, SLC9C2, FGF11, SEC61G, ZC3HAV1L, ZNF518B, SYNGR4, PAOX, SCUBE2, FARSA, GPR65, NDUFS4, BST2, ASB8,
TPD52L2, QKI, TMEM184A, MAD2L1BP, HECTD1, PUS10, SERPINB8, ADGRV1, PDS5A, SPRY2, RMC1, ZNF574, ABCF1, PGBD1, RECQL5, UBA7, L2HGDH, KCNN1, HDAC1, CCDC51, PKN1, HDAC7, ZNF599, ZSCAN2, TTYH2,
MYBPC2, MAP9, GNAI1, PPARD, APBA3, MRPS15, ABHD13, RPL17, NGLY1, DGLUCY, DAP, UBE2C, PLEKHA2, MIP, CASP7, ACSL1, TMEM45B, NSDHL, ARAP3, NR4A1, IFNL1, NFRKB, PSMG2, BORCS8, HPS5,
MIA3, NR1H2, SMC5, ARPC4-TTLL3, ARID3A, ZNF354A, CDC42, IDH3A, MOV10, UBE2K, ZNF800, RIPK4, CACYBP, EXTL2, TSLIG3A, GPATCH2L, IL16, PPP6R2, SULF1, DTWD2, DDAH2, SCAF4, TCF7L2, RNF26, TRIP6,
CDK5R1, RUFY3, PIGT, SLC36A1, C2orf92, ZNF770, RNASEH2C, INO80E, STK11IP, RPL38, ARHGAP27, TOP1MT, RITA1, JTB, SPG11, TNIP2, TRIM69, ZNF626, PAIP2B, NEDD1, ARRDC2, RPL27, SKIC2, CEP44, CCDC14,
BTN3A1, PRNP, CENPE, RPS29, CREB5, HELQ, S100A13, PDCD1LG2, DUSP16, DDX52, YIPF5, TGM2, ZNF718, TIMM23B, RARS2, CFDP1, PDHA1, SUMF2, ACSS1, FSD1L, PKP3, GLIS2, RAD21, ZNF630, PPM1E,
NUDC, ZKSCAN8, NXT1, UNC119B, CTRB1, ZMYM2, EP300, DNAAF8, CUL3, FNDC11, TTC12, CYB5R3, SPAG17, ELF3, LST1, AHNAK, DLL1, MAP1B, TPGS1, ZNF391, MEFV, GNA12, RIN2, TMEM156, CMTR1,
PAK1IP1, KCNH8, ILF2, RFX3, PGM1, APOBEC3G, LOXL4, TOB1, FAM110C, TRIM52, CTSB, ZNF696, TOMM34, CALCOCO1, IGFL2, KIF9, PLPP3, S100P, RAB3GAP2, COMTD1, KLLN, RIMOC1, CCDC85C, ISCA2, NDUFS7,
SLC25A12, NDUFAF2, ATP6V1H, PDRG1, ATP2C2, KIAA1549, UBXN6, ZFP36, NFE2L1, ATG13, CEP128, PARK7, HAPLN3, CHD1, HSP90AB1, SAMD4A, XXYLT1, PRELID2, BROX, CXCL1, KRT36, PANO1, MTMR2, TEDC2, TXNDC15

Transcription factor: IRF1 (interferon regulatory factor 1)
